MVD
Homo sapiens, miEAA, NPInter mature

microRNAs (27):
- hsa-miR-127-5p
- hsa-miR-130a-3p
- hsa-miR-130b-3p
- hsa-miR-143-3p
- hsa-miR-301a-3p
- hsa-miR-301b-3p
- hsa-miR-302a-3p
- hsa-miR-302b-3p
- hsa-miR-302d-3p
- hsa-miR-302e
- hsa-miR-33a-3p
- hsa-miR-33b-3p
- hsa-miR-3666
- hsa-miR-372-3p
- hsa-miR-373-3p
- hsa-miR-410-3p
- hsa-miR-4295
- hsa-miR-449a
- hsa-miR-449b-3p
- hsa-miR-454-3p
- hsa-miR-4770
- hsa-miR-520a-5p
- hsa-miR-520b-3p
- hsa-miR-520c-3p
- hsa-miR-520d-5p
- hsa-miR-520e-3p
- hsa-miR-6088
